Relations of Homo sapiens TCEAL3 in MSigDB transcription factor motif sets, through Pathway Commons

TCEAL3 has its expression controlled by ARNT; MYC; SREBF1; ZEB1.